Phenotype: Peripheral axonal atrophy
Species: Homo sapiens
Database: Human Phenotype Ontology gene annotations
Description: Atrophic changes of axons of the peripheral nervous system.
Identifier: HP:0003384
Parent terms: is a Peripheral axonal degeneration

Genes with this phenotype in their diseases (4):
- KIF1B (kinesin family member 1B): Charcot-Marie-Tooth disease type 2A1 (OMIM:118210)
- RAB7A (RAB7A, member RAS oncogene family): Charcot-Marie-Tooth disease type 2B (OMIM:600882)
- MFN2 (mitofusin 2): Charcot-Marie-Tooth disease type 2A2 (OMIM:609260)
- LMNA (lamin A/C): Charcot-Marie-Tooth disease type 2B1 (OMIM:605588)
